PMC5364060-NIHMS808256-supplement-supp table1.xlsx-EG1 Pathways Up - Genes-MYC Targets
Homo sapiens, Enrichr library Rummagene signatures

Study: PMC5364060
Set type: gene sets mined from supplementary tables of open-access papers
Resource: https://rummagene.com/

Labelled up (15):
- CDK4 (cyclin dependent kinase 4)
- FASTKD4 (FASTK mitochondrial RNA regulator 4)
- HK2 (hexokinase 2)
- HSPE1 (heat shock protein family E (Hsp10) member 1)
- LAS1L (LAS1 like ribosome biogenesis factor)
- NOC4L (nucleolar complex associated 4 homolog)
- PLK4 (polo like kinase 4)
- PRMT3 (protein arginine methyltransferase 3)
- RABEPK (Rab9 effector protein with kelch motifs)
- RCL1 (RNA terminal phosphate cyclase like 1)
- SLC19A1 (solute carrier family 19 member 1)
- SORD (sorbitol dehydrogenase)
- SRM (spermidine synthase)
- TFB2M (transcription factor B2, mitochondrial)
- UTP20 (UTP20 small subunit processome component)
